Organism: Saccharomyces cerevisiae S288C
Source: Alliance of Genome Resources disease annotations
Evidence codes: IEA electronic annotation

Associated genes (2):
- RPL27A (60S ribosomal protein eL27 RPL27A): implicated via orthology, IEA based on RPL27 (Hsa)
- RPL27B (60S ribosomal protein eL27 RPL27B): implicated via orthology, IEA based on RPL27 (Hsa)

Disease: Diamond-Blackfan anemia 16
A Diamond-Blackfan anemia that has material basis in heterozygous mutation in the RPL27 gene on chromosome 17q21.31.
Identifier: DOID:0111893
Synonyms: DBA16; RPL27-RELATED CONDITION; RPL27-related Diamond-Blackfan anemia
Parent terms: is a autosomal dominant disease; is a Diamond-Blackfan anemia
